# GAGGUAG

Organism: Mus musculus
Source: miEAA, miRBase Seed family mature

microRNAs (11):
mmu-let-7e-5p mmu-let-7f-5p mmu-let-7c-5p mmu-let-7k mmu-miR-98-5p mmu-miR-1961 mmu-let-7i-5p mmu-let-7a-5p mmu-let-7b-5p mmu-let-7d-5p mmu-let-7g-5p
